Transcription factor: ZNF484 (zinc finger protein 484)
Species: Homo sapiens
Database: DoRothEA, low-confidence levels D and E
Confidence scale: A (highest, curated) to E (lowest, predicted from motifs or co-expression)

Confidence E, positive mode of regulation (178):
ABL2, AFG2A, ALMS1, ANGEL2, ARHGEF3, ARID4B, ARK2N, ATAD2B, ATF2, ATXN7, BARD1, BCLAF1, BICD1, BRD10, BTN2A1, CDK12, CDK17, CEP170, CEPT1, CHIC1, CHORDC1, CNOT2, CNOT4, COG5, CPLANE1,
CREB1, CSNK1G3, CTDSPL2, CWC22, DCP2, DENND4A, DNAJB14, DNAJC25, DNM1L, DUSP11, ECD, ELF2, ELK4, EPC1, EPM2AIP1, ERCC6L2, EXOSC3, FERRY3, FGFR1OP2, FNDC3B, G2E3, GIT2, GON4L, GORAB, GPATCH2,
GPCPD1, GTPBP10, HACE1, HDX, HELB, HMG20A, HUS1, HYCC1, ICE2, INO80D, INVS, KCTD3, KIAA0586, KIAA1586, KIN, LATS1, LRRC70, LTN1, MAGOHB, MAP3K7, MATR3, MCM9, MED23, MIDEAS, MIER1,
MIPOL1, MOSMO, MTAP, MTF2, NAA35, NCBP1, NDUFAF7, NPAT, NSUN3, NUDCD1, NUFIP2, NUP58, ODR4, OTUD6B, OTULIN, PAPOLG, PAQR3, PARP11, PCNX4, PGS1, PHIP, PIBF1, PIK3C2A, POC1B, POLK,
PPIG, PPIL4, PRRC2C, R3HCC1L, RAB2B, RBM12B, RBM27, RINT1, RLIM, RPE, SCAF11, SENP6, SERINC5, SLC25A30, SLC30A7, SMAD5, SMARCAD1, SNAPC3, SP100, SP110, SPRED1, SRSF1, SRSF3, STEAP2, STRN3,
SUDS3, SUPT20H, TAF2, TCERG1, TEX10, THUMPD2, TMEM161B, TMEM39A, TMX3, TP53BP1, TRMT11, TYW5, U2SURP, UBA5, UBA6, UBR1, VEZT, WDPCP, WDR41, WDR75, ZBTB20, ZBTB41, ZDHHC17, ZFYVE16, ZNF160,
ZNF17, ZNF197, ZNF253, ZNF260, ZNF267, ZNF280C, ZNF292, ZNF300, ZNF347, ZNF354B, ZNF383, ZNF397, ZNF417, ZNF442, ZNF445, ZNF460, ZNF529, ZNF548, ZNF565, ZNF568, ZNF644, ZNF678, ZNF708, ZNF721, ZNF782,
ZNF81, ZNF841, ZUP1
